Organism: Mus musculus
Source: miEAA, miRBase Cluster precursor

microRNAs (2):
mmu-mir-7036a mmu-mir-8116

microRNA set: chr5 137293780 137296688
